Organism: Schizosaccharomyces pombe
Source: Gene Ontology annotations
Aspect: molecular function
Evidence codes: EXP inferred from experiment; IBA biological aspect of ancestor; IDA direct assay; IEA electronic annotation; TAS traceable author statement

Genes annotated directly (3):
- hus5 (small ubiquitin-like modifier-conjugating enzyme Hus5): enables, TAS (has input nse2) PMID:34853311
- rad31 (E1 ubiquitin-activating protein Rad31): enables, EXP (has input rad52; part of protein sumoylation) PMID:11600706; EXP (has input hus5; part of protein sumoylation) PMID:15359282; IDA PMID:28552615; IBA
- uba2: enables, IDA PMID:28552615; IEA; IBA

GO term: SUMO activating enzyme activity
Catalysis of the activation of the proteolytically processed small ubiquitin-related modifier SUMO, through the formation of an ATP-dependent high-energy thiolester bond.
Identifier: GO:0019948
Synonyms: SMT3 activating enzyme; SUMO E1 activator enzyme
Parent terms: is a ubiquitin-like modifier activating enzyme activity
